Organism: Homo sapiens
Source: Enrichr library Virus-Host PPI P-HIPSTer 2020
Set type: human proteins that interact, or are predicted to interact, with a virus or viral protein
Resource: http://phipster.org/

Genes (11):
- GRB2 (growth factor receptor bound protein 2)
- SFN (stratifin)
- STAT1 (signal transducer and activator of transcription 1)
- STAT3 (signal transducer and activator of transcription 3)
- VHL (von Hippel-Lindau tumor suppressor)
- YWHAB (tyrosine 3-monooxygenase/tryptophan 5-monooxygenase activation protein beta)
- YWHAE (tyrosine 3-monooxygenase/tryptophan 5-monooxygenase activation protein epsilon)
- YWHAG (tyrosine 3-monooxygenase/tryptophan 5-monooxygenase activation protein gamma)
- YWHAH (tyrosine 3-monooxygenase/tryptophan 5-monooxygenase activation protein eta)
- YWHAQ (tyrosine 3-monooxygenase/tryptophan 5-monooxygenase activation protein theta)
- YWHAZ (tyrosine 3-monooxygenase/tryptophan 5-monooxygenase activation protein zeta)

Gene list: Barmah Forest virus E2 protein
